# negative regulation of protein localization to cell cortex

Organism: Sus scrofa
Source: Gene Ontology annotations
Aspect: biological process
Evidence codes: IEA electronic annotation

Any process that stops, prevents or reduces the frequency, rate or extent of protein localization to cell cortex.

Genes annotated directly (1):
- SAPCD2 (suppressor APC domain containing 2): involved in, IEA

Identifier: GO:1904777
Synonyms: down regulation of protein localisation to cell cortex; down regulation of protein localization to cell cortex; down-regulation of protein localisation to cell cortex; down-regulation of protein localization to cell cortex; downregulation of protein localisation to cell cortex; downregulation of protein localization to cell cortex
Parent terms: is a negative regulation of protein localization to cell periphery; is a regulation of protein localization to cell cortex
Regulates: negatively regulates protein localization to cell cortex
